# Mycobacterium fortuitum

Organism: Homo sapiens
Source: Enrichr library Rare Diseases AutoRIF Gene Lists
Set type: genes associated with a disease
Resource: https://amp.pharm.mssm.edu/geneshot/

Genes (108):
ABO, ABR, ACE, ACR, ADM, AGA, AGL, AHR, ANG, APC, APCS, ARC, AVP, BAD, BCR, BOLL, C2, C3, C6, C7, C9, CA2, CAPS, CASP3, CASP8,
CCS, CD14, CD209, CD36, CD4, CD69, CFP, CHAD, CHUK, CPM, CPZ, CRP, DPT, DST, EMB, F2, GAL, HBA1, HP, ICAM3, IFNGR1, IFNGR2, IL10, IL22RA2, INHA,
INS, KIT, KL, KLRC1, KLRC2, KLRD1, KY, LEPR, LIPA, LPA, MAG, MAL, MALL, MARS1, MBP, MIP, MOK, MPI, MSC, MSN, MTOR, MYC, MYD88, NMS, NODAL,
NONO, NOS2, NTM, PAG1, PAH, PALM, PI3, PMF1, POLE, POLK, PSME1, RAN, RELA, REN, SCARB1, SCARB2, SCT, SIRPA, SRC, SRI, SST, STAR, STAT1, TANK, TAT,
TERT, TF, TLR2, TNF, TNFAIP3, TOP2A, TTL, VIP
